Organism: Homo sapiens
Source: Alliance of Genome Resources disease annotations
Evidence codes: IAGP association of genotype and phenotype

Associated genes (1):
- CACNG2 (calcium voltage-gated channel auxiliary subunit gamma 2): implicated, IAGP

Disease: autosomal dominant intellectual developmental disorder 10
An autosomal dominant intellectual developmental disorder that has material basis in an autosomal dominant mutation of the CACNG2 gene on chromosome 22q12.3.
Identifier: DOID:0070040
Synonyms: autosomal dominant mental retardation 10; autosomal dominant non-syndromic intellectual disability 10; CACNG2-RELATED CONDITION; INTELLECTUAL DISABILITY, AUTOSOMAL DOMINANT 10; MRD10
Parent terms: is a autosomal dominant intellectual developmental disorder
